Gene list: actin monomer binding (GO:0003785)
Species: Danio rerio
Database: FishEnrichr library GO Molecular Function 2018
Set type: genes annotated to a Gene Ontology molecular function

Genes (12):
- twf2b (twinfilin actin-binding protein 2b)
- cap1 (cyclase associated actin cytoskeleton regulatory protein 1)
- cobl (cordon-bleu WH2 repeat protein)
- tmsb2 (thymosin beta 2)
- twf1b (twinfilin actin-binding protein 1b)
- twf2 (twinfilin actin binding protein 2)
- tmsb1 (thymosin beta 1)
- cobll1a (cordon-bleu WH2 repeat protein like 1a)
- si:ch211-175f11
- cobll1b (cordon-bleu WH2 repeat protein like 1b)
- tmsb (thymosin, beta)
- tmsb4x (thymosin beta 4 X-linked)
